Regulator (lncRNA or gene): ST8SIA6-AS1 (ST8SIA6 antisense RNA 1)
Species: Homo sapiens
Database: LncTarD

Positively regulated targets (3):
- AKT1 (AKT serine/threonine kinase 1): Breast cancer, cell proliferation(+);cell migration(+);cell invasion(+); PMID 31784750
- HDAC11 (histone deacetylase 11): Hepatocellular carcinoma, ceRNA(miR-4656), cell proliferation(+);apoptosis process(-); PMID 32536820
- MAPK: Breast cancer, cell proliferation(+);cell migration(+);cell invasion(+); PMID 31784750
